Organism: Homo sapiens
Source: miEAA, NPInter mature

microRNAs (4):
hsa-miR-185-3p, hsa-miR-4306, hsa-miR-4644, hsa-miR-7-2-3p

microRNA set: DTNB
